# Peroxisomal Protein Import R-HSA-9033241

Organism: Homo sapiens
Source: Enrichr library Reactome 2022
Set type: genes taking part in a curated pathway
Resource: https://reactome.org/download-data

Genes (63):
PIPOX, HMGCL, PEX7, AGPS, PEX6, ACOX2, DAO, PEX2, UBB, DHRS4, UBE2D2, MPV17, HSD17B4, NUDT7, KRTAP11-1, UBE2D3, USP9X, TYSND1, ACOT4, GNPAT, UBE2D1, PEX10, DECR2, IDH1, HAO1,
MLYCD, EPHX2, ACOX1, GLYAT, PEX26, ECH1, NUDT19, SYCP2, ZNF260, PEX12, PECR, UBC, ECI2, SLC27A2, PHYH, GSTK1, PEX14, IDE, ACAA1, CRAT, BAAT, HAO2, AGXT, ACOT2, AMACR,
UBA52, NANOS2, PEX13, PEX5, RPS27A, DDO, CROT, ZFAND6, EHHADH, ACOT8, PAOX, ACOX3, LONP2
